Organism: Rattus norvegicus
Source: MSigDB C2, Enrichment Map gene sets
Note: members projected from human orthologs

Genes (11):
- Cd3g (CD3 gamma subunit of T-cell receptor complex)
- Fyn (FYN proto-oncogene, Src family tyrosine kinase)
- Cd4 (Cd4 molecule)
- RT1-Da (RT1 class II, locus Da)
- Lck (LCK proto-oncogene, Src family tyrosine kinase)
- RT1-Db1 (RT1 class II, locus Db1)
- Cd3d (CD3 delta subunit of T-cell receptor complex)
- Zap70 (zeta chain of T cell receptor associated protein kinase 70)
- Cd3e (CD3 epsilon subunit of T-cell receptor complex)
- Cd247 (Cd247 molecule)
- Ptprc (protein tyrosine phosphatase, receptor type, C)

Pathway: BIOCARTA_TCRA_PATHWAY
